# MARK3 (microtubule affinity regulating kinase 3)

Organism: Homo sapiens
Source: KEA3, Cheng.KSIN library
Content: kinase-substrate interactions compiled by Cheng and colleagues

Substrates (5):
CDC25C CHEK2 MIEF1 PPP2R5D PRKACA
